Organism: Pseudomonas aeruginosa PAO1
Source: Gene Ontology annotations
Aspect: biological process
Evidence codes: IBA biological aspect of ancestor; IEA electronic annotation

Genes annotated directly (4):
- hemK (methyl transferase): involved in, IBA
- prfB (peptide chain release factor 1): involved in, IEA; IBA
- PA2179 (hypothetical protein): involved in, IBA
- prfC (peptide chain release factor 3): involved in, IEA; IBA

Genes annotated directly: involved in, IEA (4):
- frr (ribosome recycling factor)
- PA0868 (peptidyl-tRNA hydrolase)
- PA5470 (peptide chain release factor-like protein)
- prfA (peptide chain release factor 1)

GO term: translational termination
The process resulting in the release of a polypeptide chain from the ribosome, usually in response to a termination codon (UAA, UAG, or UGA in the universal genetic code).
Identifier: GO:0006415
Synonyms: translation termination; translational complex disassembly
Parent terms: is a protein-containing complex disassembly; part of translation
Child terms with annotated genes: cytoplasmic translational termination (1)
